# positive regulation of anterograde synaptic vesicle transport (GO:1903744)

Organism: Homo sapiens
Source: miEAA, GO Annotations indirect mature

microRNAs (54):
- hsa-miR-10a-5p
- hsa-miR-10b-5p
- hsa-miR-1193
- hsa-miR-1234-3p
- hsa-miR-125a-3p
- hsa-miR-1299
- hsa-miR-1307-3p
- hsa-miR-147a
- hsa-miR-205-5p
- hsa-miR-335-5p
- hsa-miR-339-5p
- hsa-miR-362-5p
- hsa-miR-3650
- hsa-miR-370-5p
- hsa-miR-371a-5p
- hsa-miR-371b-5p
- hsa-miR-372-5p
- hsa-miR-373-5p
- hsa-miR-378a-5p
- hsa-miR-382-3p
- hsa-miR-3911
- hsa-miR-3934-5p
- hsa-miR-3974
- hsa-miR-4421
- hsa-miR-4434
- hsa-miR-4474-3p
- hsa-miR-4516
- hsa-miR-4531
- hsa-miR-4638-5p
- hsa-miR-4725-5p
- hsa-miR-4793-5p
- hsa-miR-493-3p
- hsa-miR-500b-5p
- hsa-miR-5196-3p
- hsa-miR-5699-3p
- hsa-miR-5703
- hsa-miR-574-5p
- hsa-miR-6128
- hsa-miR-616-5p
- hsa-miR-640
- hsa-miR-644a
- hsa-miR-6729-3p
- hsa-miR-6770-5p
- hsa-miR-6777-3p
- hsa-miR-6790-3p
- hsa-miR-6793-3p
- hsa-miR-6821-3p
- hsa-miR-6867-5p
- hsa-miR-6870-3p
- hsa-miR-7107-5p
- hsa-miR-7108-5p
- hsa-miR-764
- hsa-miR-7847-3p
- hsa-miR-875-3p
